Transcription factor: CDKN1B (cyclin dependent kinase inhibitor 1B) (part 3 of 4)
Species: Homo sapiens
Database: TFLink, small- and large-scale evidence

Targets, continued:
SMC5, IRF4, GPR146, COMMD5, GLP2R, ALPK2, SUN2, FEZ2, B3GALT6, CRK, UACA, GJC1, HAUS1, TMEM120B, ADAM28, SBF1, ARCN1, TFIP11, SIRT3, WDFY2, ACVR1B, MARCHF6, BMS1, SMC3, CHAF1B,
UBE2E1, ATP12A, AMBRA1, SETD6, PFDN1, NRAS, LCOR, SKI, SAA2-SAA4, CDK11B, RHPN1, SMC1B, ADA, SH3KBP1, HGFAC, AAGAB, ACVR2A, CHMP4C, CENATAC, G6PC3, CDK9, SPECC1, STOM, C1orf159, PDSS1,
NREP, MAST1, TIMCC, NR3C2, OPRL1, TRBV2, TAF5L, PCGF3, CUL4B, MC1R, OPLAH, GZF1, DNAJC11, THRA, HADH, TXNDC16, STUM, TMEM86A, ROBO4, NOMO2, HMGCLL1, WWTR1, TTLL13, CFL1, DNAJB13,
GOLGA4, AK5, HARS2, NOXO1, MNS1, NEMF, URM1, MDH1B, C9orf78, SERPINB6, TMEM59, GIPC2, MC3R, OBSCN-AS1, CA9, HDGF, LGR6, SASH1, PGLYRP2, USP20, ZNF223, MANBA, ZNG1E, SLFN5, MRM3,
PPP1R14B, RCAN2, ZBTB2, ABCA7, SMIM20, CALM1, EIF2B5, DAPK3, ASPHD1, AIRE, MYBL1, SYT17, DYNC2LI1, PLPBP, APBB1IP, SUSD5, ZNF18, ELAC2, C1orf53, ZEB2, MAST3, NFXL1, RFX1, SLC1A5, S1PR2,
KBTBD7, KIDINS220, SLC38A4, TNFAIP3, GORASP2, IGHV7-81, ZNF609, GNAQ, NDUFAF6, P3H1, PALD1, PTPRB, TSPAN32, CLK4, NIN, DEPTOR, ACAP3, HIGD2B, CHRNA5, BTN2A2, SMUG1, GFER, ATP11C, TMEM33, METTL21A,
LETM1, TMEM163, LAMTOR1, SLX4IP, MRPS23, HEATR5B, FAM186A, TDRD15, PKMYT1, ZNF841, COX6C, JAG1, SENP2, KCNIP3, IGFBP7, NSMF, MCF2L2, ZCCHC10, TRNP1, TBC1D17, SPSB2, KLF16, ABCA3, LOX, KIF3C,
CLCN2, RUSC1, DNHD1, DERL2, ARMC1, DNAJB5, SF3B4, C1QTNF1, MT1X, CKB, TARS3, XRCC2, MTSS1, DYNC1LI1, ZNF765, PEX7, SLF2, EEF1AKMT4-ECE2, STPG2, PDIA4, GLCE, TRAV8-2, ATXN7L3, TAF13, EMILIN2,
MPO, LMOD1, B3GNT5, APOM, SARS1, R3HCC1L, KIF11, RMC1, GALE, TIMM8B, ZNF573, ABHD17C, ONECUT2, MTERF1, MAP1S, HNMT, ARHGAP9, ARK2N, WDR41, ANAPC13, TMEM53, SYNPO2, CREG1, WDR43, ITM2B,
PEG10, ILF3, NNMT, DHRS3, ESYT3, SH3GLB1, SF3A1, MAPDA, DHRS13, DHRS1, VSX1, SNRPB2, MAPK8IP3, NCAPH, TGM5, TCEAL8, TYSND1, ZDHHC14, CPD, SURF1, HIC1, FAM219A, TRBV5-1, GH2, PKD1L2,
CAMLG, ZNF182, EIF4E2, LSM10, CCDC51, DLAT, RPA3, ARHGEF10L, EXOSC6, MTM1, RTP3, SOCS1, AP2A2, ATP6V1F, FAM81A, IGSF8, CD34, PGRMC2, PRR14, PMM1, ANKRD46, WDR82, ARHGEF28, PLRG1, MIGA1,
BMI1, CHST10, DDX52, ZFYVE16, H2AJ, NDUFAF3, TXNDC17, ASB18, IBTK, TRMT2B, PARM1, ZNF79, FASTKD4, FTL, ZC3HAV1L, FA2H, SCCPDH, SPOCK3, VPS26A, DUSP13B, GFM1, TBC1D9, C2orf81, MACROD1, ZNF253,
GLUD1, CHD1, RPIA, WASHC4, EIF3L, TRAM1, PDCD2L, CD74, EPOR, SPATA17, STAM, MED18, VASH1, KCNC3, ADCY4, ERCC1, DDX59, FAR1, IER3, SSBP2, PATJ, MGAT1, P2RY6, HSPA9, CARMIL3,
DTWD1, ZNF37A, MPDU1, EXOC6B, NMB, NEU1, MFAP3L, ERG28, TMEM61, KCTD10, MPPE1, HIP1, FBXO31, PIM1, EEF1AKMT2, PI3, WDR19, ATF3, TMEM44, RBM10, MCRIP1, STAMBPL1, SIK3, PICK1, COG5,
CTDSPL, PLA2G4C, TMEM97, PELI3, TFB2M, FASN, NAPB, TRAK1, EEF1D, ZBTB20, UXS1, IL11, UBE2J2, UNC5B, ZFAND1, OR8B8, DKK1, TFR2, ZNF23, GPX4, ACP1, GTF2E2, EIF2D, USP12, PIP5K1C,
WWC3, LRRC28, STOML1, IGLV1-40, SLC22A4, NECTIN2, MAP2K3, HNRNPA1, XPOT, TMEM120A, PLAAT1, ZFAND4, RABGAP1, PDE8A, TRIO, PARG, SPSB1, PEX12, TNRC6A, WNT10B, CFAP119, RASGRP4, ERI2, POU6F1, HIRA,
ZNF622, NFX1, RAD51AP2, TDRKH, CCDC194, FAM24B, USP34, CKLF-CMTM1, ZNF582, RNF225, IQCB1, ZBTB8A, JAKMIP1, AMOTL2, DDX3X, IL17RC, BCAR3, ZMYND8, PARP6, ZNF891, PON2, REPIN1, PSMB8, C17orf75, TAB2,
MTHFD1L, CPAP, WIPF3, TMEM91, TFF1, HEXIM1, INTS1, FKBP8, HNRNPDL, TMX3, FMN1, WDR83OS, RDH13, ASB8, SCAP, CLCN6, PFKFB2, C19orf48P, PTGES3L, WDR17, ORMDL3, CDC20B, FAF2, CCDC68, SHCBP1,
ZDHHC9, RAP1B, PLCL2, LOC102723971, MED13L, IL17B, P2RY11, ELP3, CPNE7, OASL, DLGAP4, HUS1B, FIRRM, TFEB, PIF1, SPOCK1, TRAPPC14, NME5, CCDC69, BLZF1, IL10RB, VSNL1, TMEM185A, PGAM5, NOL3,
ZNF836, CD99L2, RBFOX2, SMAD7, ACKR2, FAM89A, IFT27, TMEM63A, ARMC2, HTRA3, VPS4B, PIAS1, ABHD2, CACNA2D1, PKIB, CCNJL, CPNE8, FOSL1, RHBDD2, USP24, FCHSD2, TBP, KEAP1, TRAK2, DCLRE1C,
RAD9B, HAVCR2, MTFMT, SCYL2, ADRA1B, GFM2, SLC16A7, RAN, SENP3, HDAC11, TMEM9B, HNRNPF, ORAI1, GAB1, SPAG17, UBE2A, USP35, LY6G5C, CDT1, ALOX12B, SEZ6L2, PSME2, C6orf62, CEP19, SQSTM1,
TARDBP, FGF19, SEC22C, IFI6, KRTAP2-3, PSAPL1, PPP4C, PTGER2, LRRC47, TFDP2, MYCL, PDE3A, RASSF1, SELENOI, AGAP3, C15orf62, ITGA1, LARP4B, GOLGA5, GLB1L, IZUMO1, GLT8D1, DLL4, TICRR, MACIR,
SRGAP3, CEP63, MALL, KAT2A, TNFRSF9, SNX33, DHX30, SIRT4, SCN3B, VPS51, GTPBP4, PEX13, DCAF16, NUP133, RIMKLA, MTPAP, ZBTB1, KCNK1, OTUB2, MTCL2, FNTA, HLA-DMA, GLRX5, SYNDIG1, CCNG1,
GOSR1, PDAP1, ZKSCAN3, FBXO48, KHSRP, TSHZ1, STARD10, NME6, DNM3, FSAF1, ZNF652, C8orf33, WDR75, SYT11, SCFD2, BOC, NME7, CDH18, ZNF850, PDHX, USP2, KLLN, FOXA3, FCRLB, UROS,
MRPS21, ESRP1, MRPL1, RASSF5, PDGFC, OR8J3, CHMP4B, QRSL1, GORASP1, ING1, EIF4E3, WNT5A, MYO5C, CTNNA1, DDX5, RNH1, CCDC87, DVL3, RPL7, SIX4, GPER1, AKAP19, ST3GAL5, SEC61B, NONO,
NCKIPSD, TPM2, POFUT2, MCRIP2, RPL13A, C6orf89, TENT5A, HNRNPH2, FAM162A, ERFE, MRPL15, TOMM40, GRIFIN, ASMTL, TBC1D15, NUDCD3, RRP15, ARRB1, AOPEP, TMEM51, PIK3CD, ELP4, PLXDC2, LRAT, ANO8,
MAFA, ADCY3, POLR2H, GSDMB, FAM194C, TSSK6, PRSS48, TJP1, ARHGEF9, SPIRE2, MARCHF10, MITF, GOLGA7, GHITM, GDE1, RNF121, USP19, RASA1, ELFN1, FADD, MRPL12, TMEM267, EEF1A2, DNAJC2, THAP10,
ALG2, C15orf61, SH3RF1, GART, SCUBE3, BRD7, MAP2K5, ARMC5, IARS1, PSPH, DOCK3, NOC3L, NFE2L1, PCMT1, SMIM13, MICU2, FUCA2, ADAT2, GJA3, TTC38, THBS2, MBD4, FAM222B, GRM8, DCLK2,
PPP4R3B, UNC93B1, SELENOS, UBE2W, UXT, DLST, DRAP1, PRKAR1A, TES, SYNGR2, GALK2, TMEM184C, KAZALD1, PCDHGB2, PDXDC1, FAM8A1, CMAS, EML5, KREMEN2, MVB12B, RALGPS1, ADAMTS9, EHD1, WAPL, SCAND3,
IFT81, SLC25A35, EEF1A1, C8orf48, ZNF140, CALCR, SLC22A15, OAS3, IGF2BP3, PPFIBP1, LHFPL5, ABCF2, RBM47, SPATA1, ZNF506, NEDD8, BASP1, C19orf44, GPR78, PIGF, USP21, SNX19, GALNT7, NTAQ1, LIMS1,
CLDN23, SELENOF, ZNF565, RBBP7, SHPRH, SMYD3, CAT, NUDT8, ZNF449, RBM3, METTL16, CDC5L, HDDC3, GABPB2, S1PR5, SP5, ECHDC3, NEDD1, DNAJB2, NGF, FAM156A, DUS2, DDX18, TTC33, ZNF236,
SLC16A2, H3-3A, DUT, ANAPC4, SPATS2, GATAD2A, EFCAB13, C1orf52, CLDN3, NRK, CORIN, E2F8, RPP21, RITA1, UBTF, POLR3GL, ZNF790, C12orf60, SYNM, UST, NDUFAF4, NDE1, KRTAP2-1, AGFG2, VIPR1,
MYO1C, MMP9, TPCN2, HSBP1L1, ZBTB33, WIPI1, PPM1D, STX18, ZNF418, TSHR, ATG9B, SLC68A1, RSRC1, EHMT1, PLPP5, ABHD6, FABP3, SP4, IPPK, CD248, SH2D5, ZNF699, HEATR6, KANTR, JRK,
APLP1, ALG12, PLAUR, PTCD3, IGLV9-49, SH2D3C, ULK1, NLRP3, SWT1, PTRH2, LMLN, PIH1D2, NCOA5, HYCC2, SP1, TTLL4, TGFBI, LCA5, PIGA, REEP4, RPS6KB2, NBEAL2, DNAAF11, TUBG1, CTSZ,
CXCL1, CSNK1D, TMCC3, LYRM9, PJA1, ANKRD49, PSMA4, DRAM1, DPAGT1, EDRF1, ARL2-SNX15, NIPAL1, TNIP2, EPHB6, CDC42SE2, SON, TMEM101, ABCC3, ATP5MF, ZNF83, GFI1B, TOP2A, CHST11, CES5A, C20orf96,
POGK, FRMPD2, COL20A1, RAMAC, SIRT6, PRAME, RBM11, GRAMD1C, PLIN3, WDR27, DXO, SMG6, NOA1, PUS1, USP10, CDK11A, MED6, RAET1L, ABCB6, MRPL47, MKRN1, LDAF1, PI4KA, BEND7, CSNK1A1,
ARSG, SLC52A2, HSP90AB1, PIGBOS1, STK16, LPAR1, GTF3C6, SQOR, ELK4, SIL1, NDUFB3, CHAC1, IL12RB1, EIPR1, SCNN1G, FAM241B, NCAPG2, AHR, AFF4, ACSS2, SAC3D1, LATS2, DBR1, TMEM182, FDPS,
MYNN, EIF2B1, HDAC10, RABEP1, NHLRC1, C3orf18, PRPSAP2, SOWAHC, DYNC2H1, RAB29, TMEM168, PRIMPOL, ACAD10, CCAR1, ZNF202, FAAH, SCNN1D, RAC3, PSMG1, CLDND1, IFT46, ABI1, MYL6B, MRPS7, SETDB2,
FGD4, GTF2B, PWWP3A, SOCS2, NCKAP5L, RAB7A, FAM78B, AKR1A1, TNFSF13B, TMEM214, COPS3, PRR12, THBD, RAB24, COIL, NAALAD2, INAVA, ZC3H12D, ZFP36L2, B3GNT8, TCF7L2, BMP2K, TMBIM1, STUB1, TCOF1,
TIMM17B, ABCC9, CEP250, NBPF3, HEMK1, DDX50, NGLY1, TSPAN4, PUDP, DYNC2I2, MRPS24, LAMC2, PLAC8, SNPH, CISH, ALDH1L1, FRMD3, F11R, CPT2, DRC8, TK2, FBXL18, LCN8, SEPTIN2, HNRNPLL,
ZNF12, SCD5, ZNF740, DZIP1, RAD54L, C15orf40, CHRM4, RAB23, TSGA10, SEC23IP, MADD, EMSY, LPP, ADGRB3, DSTN, AGR2, CCDC47, MRPL20, MS4A3, NAB2, S1PR1, SPATA24, MRPL11, LEPR, ZNF763,
PHLDB2, NCK2, MYOM2, SLC67A2, C11orf24, SCN4B, MKI67, NSD3, RNASEK, CROCC, BAIAP3, ZFP2, ZNF350, ECE2, PNPLA4, AQP3, ATG14, LYPD1, PPM1M, C16orf95, GBP1, BFSP1, ZNF670-ZNF695, WASHC2A, CDK17,
ESCO1, G2E3, PMM2, GOPC, KLF4, NEMP1, PHF20L1, CHMP5, KIF17, MTCP1, TOMM20, APH1A, CCDC61, BTBD9, MAP3K7, S100A16, UBE3B, AKIRIN1, CPNE3, PLCH1, SC5D, TRAPPC9, LAP3, COL5A1, NTF3,
PDCD6, C22orf46P, GPR68, MAPKAPK2, GSDMC, RNASEH2A, SELENOO, SELENOK, RBMX2, GRWD1, VPS45, SF3B2, SH3BP5L, LIN7C, DCDC2B, MAP3K5, DENND2C, ZNF669, ZNF691, TNS2, TRIM36, NUCLEOLIN, CCNI, INSYN2B, PHC3,
SRSF5, PDE3B, APOBEC3G, MRPL19, SUCO, OGFOD2, TRAF2, RBM25, UTS2B, TMBIM4, PSMD1, CCDC9B, ELK3, CABP1, ADPRS, SDHAF3, EMC3, CCPG1, UPF2, CSPG4, ZNRF1, RMI2, UPRT, TP53I11, PEX39,
LPCAT4, ANK3, CRIPT, MAPK3, PHF3, MLXIP, CIAO3, ABHD18, SLCO2B1, AJUBA, PDZD9, LYPLA2, GIPC1, NAA40, AP5S1, EIF3H, PTPDC1, CTIF, ATP5IF1, MAST2, DDIAS, SFXN2, CHPT1, BTBD1, NR1D2,
SLX4, TYW5, EXO1, ARMC7, ARMH1, STK40, GAR1, ZSCAN9, RBM8A, PPAN, THAP4, FRMD5, MAPK8, RO60, SGK1, NUDT16L1, SDHB, CENPK, UPP2, BORCS7, TUBB6, GSTM4, SUPT5H, CFAP251, ZFP28,
ATP11B, SLC35A4, NANOS1, APAF1, TGFBRAP1, ZNF629, DYNC1LI2, USP44, SETD5, DUSP6, ALAD, PLAGL1, NAA80, IRAK2, NTN1, GTF2I, GBA2, H4C1, GNA12, COL4A1, EEF1AKMT4, ZNF627, ARAP3, ZNF460, DALRD3,
RNF227, LAYN, TSC22D4, HS1BP3, SLC25A3, HSP90B1, ELL, SH3BP1, PCDHB13, ARL8A, SMIM10L1, SH3TC1, PPP2R3A, UNC13B, RPL7A, GNL2, TIPIN, TRAPPC12, PCBD1, B9D2, ZNF619, TNFRSF14, INTS10, HP1BP3, HSPA13,
CHRDL1, A4GALT, SDCBP, MBD3, MRPS34, MEF2C, NQO2, FASTKD5, LRPAP1, MYADM, TXNL1, FAM76A, NFYB, IL18, MRPS2, ZNF467, TFAP2A, GHR, RNF19B, OXA1L, CFAP77, ERMN, A3GALT2, SPACDR, ZNF133,
SHLD1, BTBD6, EPG5, MAPK9, SPPL3, NOX5, MAPK15, DPM1, SVIP, C17orf113, ANG, KLHDC10, MYO5B, KIF3A, PDCD10, TAF1, NPRL2, MYCBP, CCM2L, GRPEL2, CDKL2, MRPS9, BIRC5, GSE1, PPCS,
KIFC2, GMPS, FITM2, TPBG, MTARC1, COQ6, RIT1, PSMC6, RCSD1, YIF1A, MLXIPL, PMVK, JSRP1, ATG4B, TOP3B, EMP2, RABL6, AP1S3, AKAP12, VAC14, GALNT10, FGF8, RUSF1, GEM, CAVIN3,
SIAH1, SERPINF1, ROCK2, SPOCD1, SP2, ZNF784, LRP4, MSANTD4, CTPS2, CSPP1, WDR1, APC, THAP3, EBAG9, PTPRM, FRYL, SUCLG2, PIGU, ZNF432, CFAP65, WWP1, DISP3, SPTLC2, CYP2E1, SLC44A3,
MUS81, ODAD2, RANBP17, STK17B, C1QL4, SLC31A2, PREPL, RABL2A, ALDH6A1, APOL2, GINS3, ACTR10, MIPEP, WDPCP, CC2D2B, RDX, CENPBD1P, ANKRD54, TRIM56, AP1S1, FTCD, PAX9, USP16, UBXN6, ZDHHC1,
C12orf76, PLAAT3, FBXW11, ARHGAP26, HTR5A, VCP, INSM2, ZNF354B, MCAM, DOCK1, GLB1, ZNF776, EIF4ENIF1, HAUS8, ZBBX, PFDN2, ENC1, SMAD6, SLC25A15, KRTAP2-4, TNIP1, PIK3CA, LSP1, ZNF613, MCM9,
CLMN, PSMD9, TEFM, CYBA, DUSP7, MRTFB, FUCA1, DTX4, CFAP45, GLOD5, LIN37, PLD2, PDCD6IP, SNTG1, RIF1, CRLF1, MAMLD1, PPP2R1B, ABCB9, CAPN15, GPRC5A, TMEM9, ABCA13, MB, GTF2F1,
FRS3, FOXJ2, UPK2, USP49, INVS, NATD1, CUL3, KIF22, RARS1, ACER2, TMX4, CNN2, AMACR, WDR24, DDX54, RNF38, IFNLR1, AHCYL2, WDR53, SCARB1, NIPAL3, RRAS2, WDR5, JMY, TMEM263,
SH3BGR, LRRC14, SKA3, ASF1A, ATP6AP2, ZNF436, BRD9, HMCES, FAM13A, PPP1R26, FBXL7, SYNGAP1, ALDH7A1, PIGN, ECI2, PARP1, MAPT, LRIF1, TIGIT, ONECUT1, ELOVL5, SNX18, PRM3, GATD1, ITPKB,
ANAPC5, MCM6, PHLPP1, FOXK1, B3GLCT, OST4, MRPS5, CCDC163, FMNL1, B2M, ACTN4, RARS2, RBBP6, ABCF3, DDX6, PHC2, MGLL, WFDC2, ARRB2, PHB2, PRDM2, KDM2A, DROSHA, BMP1, SLC35F6,
COL9A3, BAMBI, PAX8, MREG, SLC41A3, EIF2AK2, AP2B1, AKNAD1, SEL1L2, JUND, GPBP1, NFKBIZ, DPYS, CKLF, INSR, CDK7, IFT140, MTHFD2L, MBD1, MPHOSPH9, TJAP1, CLTA, DNAH2, CDK2, FAM120C,
MVK, SEMA4G, VHL, MOSPD2, TMEM177, SNU13, ZBTB17, PRR13, FLNB, MED4, UAP1, NOTCH2, FAT1, DLL1, C9orf85, PRDM10, MBTPS1, ATG5, MNMIP1, RAC2, CMTR1, CCND2, SPIN4, HTRA2, ZNF583,
RRAS, FCGRT, WDR45B, ZBTB34, BAP18, CRNKL1, ZFP57, PRICKLE1, TAP1, TTLL7, GUF1, KIF23, PPIB, HIPK2, EFHC1, SLC2A4, GALT, KLHL17, PEX14, PARS2, CDC7, CIRSR, RPL26, IKZF4, FRAT2,
NOP58, GATA6, HLA-DRB5, N4BP1, WBP2, NBPF12, CEP152, ALDH16A1, MMAB, GCC1, ZRANB2, ARL15, ZNF626, PRDX4, PLAA, PLXNA2, TNFSF10, ZMYND12, NRN1L, BAZ2A, LTBP4, TTPA, ZNF445, MTRFR, CTSD,
STAM2, ATP6AP1, DDX49, IFITM3, FAM32A, SELENOT, DENND2B, BCL2, KIF3B, CARINH, PCOLCE, EML2, TSC1, SEL1L3, SPC24, GPN3, ATP2A2, PAQR9, TMEM245, TMED1, ZBED5, GNL3, NFIC, ZYX, TGFBR3L,
BABAM2, STX17, ISM1, RMND5A, NLGN2, USP15, SLC6A6, CYTH2, PIK3R2, VPS37D, CENPC, TVP23C, RAPH1, TIE1, VEGFB, COMMD10, NXF1, IQCH, GGPS1, DCTN5, NDRG3, CHRNB4, POLDIP3, DCST2, GCH1,
TTC23L, NUP153, TAMM41, TUBGCP3, AMDHD2, BSCL2, SIPA1L1, FAH, PC, PDIK1L, SGSM2, COPS5, ULBP2, SSR4, CGRRF1, UBASH3B, CCDC106, POLL, NPLOC4, PLCXD2, IL4I1, CASP8, GRHL3, TLE1, TCAP,
LRRIQ1, JAK1, EEF1AKMT3, HSPE1-MOB4, PYGO1, PODXL2, MRPS15, NPEPL1, CHUK, FAU, NBPF19, RAB5B, DDX39B, MANSC1, MRPL22, TMEM80, SPIN2B, RHOJ, KCTD20, CABIN1, CTNNBL1, RPL26L1, FBXL19, TMED8, UBC,
NUB1, SRSF10, TBC1D12, MIR1915HG, ANKRD26, SMC6, SLC2A1, TRIM4, H1-0, OSBPL1A, CSDE1, GPX1, NRTN, DNPH1, ATP1A3, GPX3, SLC44A2, TBC1D14, SLC35F3, PSG8, SH3PXD2B, ZNF525, HIGD1A, ATP5MJ, NR2C2AP,
GPR156, ZNF189, RSU1, OFD1, HOMER2, ZNF41, IVD, BCL7C, ANKRD1, PCNA, BICRA, CCDC80, COPZ1, NFKB1, RAB10, MIB2, C1orf105, KDM7A, C5orf15, MTRR, DIMT1, TCAIM, SPAG8, ACAD8, KRTAP19-1,
PUF60, CHCHD1, CD37, AFTPH, FAM131A, SNAPC1, ZNF107, SLC71A1, UBE4B, DCAF7, BRI3BP, POLA1, COMMD6, PRPF39, TMEM64, GGACT, DLD, ZNF595, NCK1, CAMTA1, FRMD4A, MYCN, PLPPR1, ATP5MG, SURF4,
NDUFA9, ABCC5, ACADSB, ZNF639, TANC1, DDX25, TSPAN15, CD47, NUTF2, ADSL, SHANK2, KIF27, LTN1, LPCAT3, MAP3K9, DPP8, AKAP5, SYDE2, DGCR6L, TCERG1, KATNA1, ETFA, BCL10, PPM1K, GSDMD,
SNX12, IER3IP1, SLC30A7, CCDC97, FUBP1, ENTPD4, CST1, ZNF852, CASK, ATXN7L2, ATP5PD, WDHD1, SNX14, CLPP, RCN1, ITSN1, EFEMP1, SRP14, PAN3, POMP, RILPL1, THOC2, TNFRSF11A, RRM1, PDXP,
KCNT1, MGAT5, COA6, ATP23, SLC61A1, COX16, SKA2, PUS7, RSF1, HECTD4, FBXO9, RRP1, CHN2, PROX1, PNN, CLEC4G, RESF1, RBMXL1, CPA6, ZNF708, OGFOD1, ATG4A, DYNC1I2, HOXC4, PRLR,
SIRT5, ANKRD52, FAXC, NUSAP1, AKNA, LUC7L, TCF4, RLF, TP53I13, GPM6A, GALNT16, TYW2, GRB10, LENG1, PLEKHH2, ZBTB47, RIMS1, ZNF570, RABEPK, BPTF, NIPSNAP2, CCDC74B, CEND1, TUSC2, MLF1,
LRRC42, ALDH1A1, PTGER3, TMEM126A, RTF1, ME2, PXYLP1, MORN5, PUS7L, MCOLN3, PSKH1, ALKBH6, LARP1, BTBD10, MCFD2, PKD1, SMNDC1, PNRC1, IGFBPL1, ATP5MC1, NAGS, AFG1L, CNOT11, SCAMP4, SLC4A7,
TAFA2, PINX1, LRGUK, ERCC6L, CMTM3, SH2D4A, DDX51, YWHAH, GCNT2, GPC2, ZMYM1, SEMA5A, PTPN2, ASDURF, PPDPF, ZNF316, NECTIN1, IRAG1, NDUFS6, STAG1, SLC35A5, NPEPPS, MIOS, SHC1, RIBC1,
PILRB, MMP15, C8orf74, ZNF431, ALDH3A1, PRKCI, CCDC83, LILRB4, RGPD8, IWS1, DTD1, STT3B, NBPF1, ZNF222, SMYD4, NRROS, COG1, FUNDC2, ABRAXAS2, GFRA2, FBXL20, PPA2, LRIG1, ZNF695, THAP12,
MTHFS, ZNF700, CAMK2G, WHRN, TXN, CAMK2D, SLC8B1, UBE3C, TCP11L1, ZNF473, P2RX6, RCC1L, FXYD3, ACOT2, TNS3, ZFTA, ANP32E, ZHX2, H4C7, MRFAP1L1, P4HA1, ZNF497, TMEM45B, CAMKK2, CHP1,
ZNF264, AP1B1, ARHGEF1, ZNF862, ATP10D, EDEM1, TEX38, NCAPD2, NRXN2, ZNF43, AGO1, ST13, PHF21A, ZNF280C, TIMM22, STK10, PM20D2, RWDD3, ADAMTS5, EED, PPP1R14A, POGLUT3, FAM169A, LMNTD2, CTBP1,
MAPK13, MRO, PTPRU, IRF2BP2, SMAD2, UBOX5, PTPN9, NHERF1, ZNF674, TTC27, DESI1, UCP2, GNE, CCDC62, KICS2, TRPT1, LYPD6, RFX2, SLC45A3, ZC3HAV1, RSPH14, MRPS12, IL17RA, NKAP, HPF1,
METTL6, WNT10A, CMPK1, MAP1LC3B, PPM1F, SGCE, PDE6D, PLEKHG7, TEKT4, DARS2, IPO4, ACADS, IMPG1, PDSS2, TRIM16, DAXX, FAM135A, OSTF1, ASPM, MRPS30, RMDN1, NAGLU, CHD1L, TMCO6, TRIM16L,
GNB4, PANK3, KLC1, LYAR, S100A1, PDE5A, PRR5L, DPP3, DYNC2I1, MDFI, DYNLL1, TMEM40, RRS1, ENDOD1, HAUS2, SIN3A, ACACB, EPAS1, PLK3, PASK, KRABD3, RAB40C, PDLIM3, MSRA, CHURC1,
ABHD3, MTREX, STX8, ZC3H12A, SH3BGRL, VOPP1, MROH8, RTL8B, ZDHHC20, PMEL, ARHGAP29, GNPTG, MT1E, SNAPC4, LGI4, LRRC57, CRB3, NFIB, C1orf210, CDK5R2, FHL3, HABP4, PDIA5, PRKAB2, MTMR9,
FAM193B, DDX10, CAMK2N2, RGS9BP, LIG3, SAMD14, BCKDK, AHCYL1, ADGRF3, RXYLT1, SLC7A6OS, OAZ3, VPS72, MRPL35, ZDHHC7, RERE, EVI5L, CCDC32, GNG4, NHSL3, SFXN5, PPIP5K2, KLHL32, TOP6BL, UBE2M,
GSTO2, ATP6V0A1, IL1RAPL2, LCORL, FBXW2, MED29, MEIS1, KLC4, UBE3A, CC2D1B, MAN1C1, DNAJA1, NT5DC3, HPGD, PIK3R4, EID2B, UBE2Q1, FAM184A, GPR35, SMAD1, NUP54, TCN2, TMEM175, MSH4, IGBP1,
POLR2C, MTRES1, SDHD, IQCE, TINAGL1, DHFR, GRINA, C17orf58, LRRC40, EXOC3L1, GBA1, TGS1, BAALC, ARPC4-TTLL3, LRRC49, KLHL5, HSPA8, RPL28, RIOK2, SEMA3F, SLC39A3, TMEM129, MKRN2, WSCD2, C3orf80,
CUL5, STOML2, CEP97, CMTR2, SAP130, RNF122, MTHFD2, ACO1, PER3, CDC25B, TUBA1C, ZBTB49, THBS1, APOA5, POLR2B, NAA20, DRC7, HDHD2, ESF1, COPS9, SBNO1, BCL2L1, KANK2, GRK2, ZUP1,
CLPTM1, CYSTM1, NACA, TRBV30, DUSP28, VEGFA, ADPRHL1, LCN2, IFI27L2, GTPBP6, TMEM165, PFDN5, TLCD1, BMPR1A, BBX, BRD3OS, WDR54, ID4, RNGTT, ADGRF2P, ELFN2, PANO1, PLA2G12A, MAGEH1, MSN,
SLC4A8, ACOT11, MTUS2, GALNT13, KCTD1, COPA, DLX2, DUSP14, CSNK2A2, RBKS, PTPRJ, FGF22, INTS13, DGKH, ARIH2, PRPS1, RNF39, NHSL1, RBM15, MLPH, ADRA2B, TWF1, TNNT1, GAK, MRPL51,
EIF3F, ADCY7, MYZAP, SERTAD2, RNF175, ZNF710, PITPNM1, ALG1L2, PRAF2, NR1D1, KANSL1, ZFR, TGFB1, VSIG8, INO80E, ZNF160, TM2D3, POLR2D, CXCL3, NAF1, RNF167, CHMP1A, OPHN1, UBTD1, PTP4A1,
PTCD1, ZC3HC1, ANXA11, ZNF331, TSPAN13, PRICKLE2, RBL2, NLRP1, VWA5B2, PGP, GPR161, ZNF747, PLOD1, PPIG, FGFR2, GHRHR, NPHP1, TMTC3, NDUFA10, NEDD4, TMEM39A, SNX13, ADGRA2, B3GNT4, RPS8,
FAM171A1, UBR5, PIK3C2B, PLXNA4, ZNF577, UPK3BL1, STRA6, NKIRAS1, LRFN3, ING3, ZMYM6, YPEL5, ABCD3, SLFNL1, ATP6V1E1, SNW1, PRR3, GPHN, ABT1, ATRAID, C2CD4C, NSMAF, PPIA, AVPR2, DCUN1D4,
ZNF180, DYNC1I1, ELOVL7, METTL25B, AGPAT3, SDK1, GPRIN1, POLR1C, RNF40, BMPR1B, EVL, ZNF112, ABCC4, PHF23, MAP2K7, BPNT1, RUNDC3B, CNGB1, GOLGB1, UCHL3, N4BP3, TBPL1, NR2C2, MBOAT7, SEMA6A,
TREX2, SLC35F5, UBE2T, HUS1, WASHC5, NPR3, BIRC2, RNF157, CFAP97, ADRB1, CCDC175, TNRC6B, ESR2, PWWP2B, HIPK3, TOM1L1, GET1, THADA, NUDT7, DPYSL3, CD40, SMG9, PATL2, HM13, RAB38,
SRPRA, ZBTB44, TMEM191B, KDELR2, LETMD1, DNAL1, SCAMP2, OSBPL7, PCCB, GTF2E1, ZBTB26, PWWP2A, UPP1, MST1, RUMY2, GLG1, ULK4, RHOBTB2, KNL1, MAPK7, SPAG5, POLR2F, SLC25A46, NR2F2, FIBCD1,
ATP5MK, TRIM27, USP39, MRPL53, POLR1H, TMEM255B, HMG20B, CDK8, KCTD8, ZNF341, SCLY, XRN2, CH25H, RNF144B, VKORC1, EMP3, ZNF407, C2orf42, TATDN2, PRUNE1, CCNH, CCDC12, PLXNB2, SLC25A4, MBIP,
SNCG, ZBTB24, ABCE1, LRRC1, COQ8A, TTC21A, AKIRIN2, SHLD2, DDX41, DNAJC3, NUAK1, PDZK1IP1, JPT1, MZF1, CIT, PACSIN2, ST6GALNAC2, ZNF625-ZNF20, IRS2, PREX1, AK6, TRMT10C, TATDN1, ADIPOR2, KIF18B,
ZNF417, R3HDM1, TTC9C, ZNF221, LY75, PLOD3, SLC39A8, LSM7, GAD1, SUSD6, TBX22, ESRRA, PRH1, PAG1, ISY1, AURKA, RAB3IL1, LAD1, HDGFL3, NDST2, TBC1D13, ANKHD1-EIF4EBP3, MOB3B, TMEM143, KCNN4,
PCCA, SFMBT1, RCN2, EFCAB6, MED17, ITFG2, ANKH, KIAA1217, WLS, PPP2R3C, ZFP69, SLC5A2, UBIAD1, ACAP1, PFKL, ZNF512, PTPN1, JRKL, ATP5PF, RAB1A, MRPS33, AARSD1, SMTNL2, RPL19, LRRC37A3,
STX1A, VILL, EME1, SLC25A39, BCL2L12, NPL, BCAP31, SYNGR3, NDUFB8, DCAF8, AKAP7, ZNF552, NDNF, SLC30A4, ETNK1, CD164, NOB1, FBXO38, NCOA7, WDR77, TAF12, BCDIN3D, NSD1, TSEN15, RAD23A,
SF3A3, ZNF709, TMEM266, FLT3LG, IQGAP1, CSNK1E, CNOT7, CEP192, NPAT, KDELR3, ACBD5, HRH1, CALD1, SLC27A4, CYTH1, MAP7D1, KLHL22, LRATD2, NSL1, CEP120, EFNB1, PPP2CA, TMC4, TRMT2A, MAP2,
RPEL1, CCNO, STX2, PEX2, MEAK7, CD82, KAT6B, CTNNB1, IGLV1-36, ZNF521, HLX, ZFP36L1, GPATCH2, NFIA, NFATC1, BDKRB2, MEIG1, SLFN12L, GSPT1, FBXO44, EIF4A1, ODC1, PBX3, ANKIB1, CBX7,
ZNF574, ZKSCAN2, FOLR1, SCYL1, PUM2, TYK2, COQ7, PKIA, ERCC2, RANBP6, WDR73, PFN2, CWF19L1, FZD2, STX7, SH3BP2, FBXL14, IQUB, C1orf232, CLIP2, CREB5, EDIL3, CREM, C19orf33, SMIM10L2B,
RPL27A, C1orf216, TAF2, PLEKHB2, ANKRD28, ATP2B4, FOXO6, TMEM221, ALS2CL, UCK2, HEYL, SLFN11, SETD4, RNF182, OCRL, KIAA0586, BLTP3A, MTG1, ECM1, ADAM10, TICAM1, PPP5D1P, VPS11, CLTCL1, TOLLIP,
RPL8, RPS6KL1, PITX1, NUDT17, KRT18, SLC16A3, ZNF384, RPL6, RPA2, SYNCRIP, EXOC3, EGR3, RBM17, AANAT, NEU3, SERTAD4, LTO1, CIROZ, ZNF114, GFUS, RUNDC1, ZNF844, YME1L1, GDPD3, RBM12B,
ERGIC3, PCDH17, RPL9, SS18L2, B4GALT4, ZNF217, LRP3, SAMD15, RRP1B, GGH, MEGF10, SDC4, DNAJC24, PSAP, TRGV5, DYNLRB1, OPA1, MAFB, PPP3R1, ARPP19, LAMA1, BCL2L13, SDHAF2, PANK1, DMAC2L,
PYGB, PPP1R11, CYP2R1, RUFY3, TMEM150A, CFLAR, LDHB, PODNL1, DPYD, PHRF1, TGIF1, MYL2, SGPP1, KIF18A, F8, H2AC11, CEP68, XAB2, ANKDD1B, SNAPIN, SIPA1, PHF11, GATM, COQ10A, RAD21L1,
RAVER2, CRACR2A, CBLN3, EIF3A, ARHGAP31, MMAA, CSHL1, UNC13D, ACAA2, PCDHAC1, CRYBG2, FRA10AC1, PRCP, EPB41L1, SLC26A11, PIGW, RERG, EXTL2, CPED1, OPTN, SFTA3, NTNG1, CSRNP1, KRTAP5-5, B4GALT5,
TAGLN2, RNMT, MXI1, PRC1, AXIN1, RIDA, ELMO3, TGFBR1, TXNL4A, FBXL5, ADAP1, SERPINB9, HEG1, SPATA2L, ELL2, FKBP1A, PQBP1, CCDC191, HYI, AGTRAP, COXFA4L3, MRPL54, RSKR, POLR1D, ZNF320,
MAP3K3, SAP30, ZNF879, SND1, ZC4H2, KRT10, TMED4, SSR3, SCAND1, CAPN7, CRPPA, SHISA5, PLEKHA8, MED11, PHACTR2, GAS6, ASPHD2, DIAPH1, RUMY1, QNG1, TBC1D25, LHX4, ADGRD1, ZNF177, IGLV6-57,
NDUFS8, RADIL, SCAF4, TPRG1L, CT83, FAABTP, DIDO1, FKRP, CCDC85C, RPS15A, STARD5, ZNF76, ICAM5, HADHA, PCDHGB6, HAPLN1, SLIT2, ZMYM3, CYP39A1, PRKRIP1, GUCA1A, DCUN1D3, GSPT2, ZNF121, PSMA6,
ZNF496, MID2, TSPAN7, TAF3, SLC25A14, ARSJ, AMIGO1, ANO5, PIGT, TTC28, C18orf21, NME1, KCMF1, COMMD3, E2F4, CHAMP1, WAS, CEBPZOS, ITGB7, PLS3, TACR1, C1orf122, KISS1, METTL2B, SPATA6L,
SMYD2, MATR3, DIPK1B, SPATA33, EEIG1, MUL1, NSUN4, TCF7L1, PPP2R5A, JUNB, HTR3E, EEF1AKMT1, CHST2, TM4SF19, RPS6KA2, TBL1X, GXYLT1, YIPF1, TSNAX, NLRP10, GSKIP, CALCB, HGH1, SEZ6L, PFDN4,
REEP1, DCTN1, ARHGEF40, HMGN5, DEDD, GCFC2, ZNF860, KDR, RIN1, MMP7, DERA, FHIP2A, CHAT, CKAP4, AZIN2, APRT, DYNLL2, BOLA1, RNF214, RASGRP3, VKORC1L1, ZNF335, LRP6, DGKQ, TYW1B,
UNC50, TRABD2A, CAPN8, DAAM1, RNF115, COL4A3, SLC30A5, EXOC8, HYAL2, MRPL43, SLCO3A1, SELENOH, ZGLP1, CENPE, EIF3I, MICAL1, INTS12, TRNAU1AP, GPR180, VXN, MTCH1, COQ10B, INPP5B, DEPDC4, SPIN1,
UBE2D1, MORN4, RPS10, RAB14, RER1, TSC2, GNAI1, THEM6, ERCC8, ZNF827, ZCCHC8, ZFP1, FAM43A, ATP6V0D1, MRPL2, ZCWPW1, QTRT1, RAB30, PLCG1, SSC5D, SURF2, ATXN7L1, ADAMTS19, SPMIP3, GGN,
TM7SF2, TMC5, CCDC157, TTLL3, CEP85L, TSACC, PAXX, TRPM7, ODAD3, ZNF395, JMJD4, MATN2, LARP7, AMOT, GKAP1, UBQLN2, TPRKB, METTL27, AKAP3, CLCC1, EZH2, CDK5RAP1, DOCK11, DAB1, BEX5,
ZNF442, KIF13A, C1QBP, PABPN1, RBAK, AP3D1, ZFYVE27, BACE1, ZNF580, LACTB, ADCY9, SLIRP, SHFL, RNASET2, ORC2, BHLHE40, SMAD3, RHOD, CHST7, KLHL7, NPPB, PHLDA1, SIGLEC15, MYBBP1A, TRMT61B,
RTN4RL2, GAS2, XPO4, ALKBH5, MAX, A1BG, R3HCC1, CAMK2B, CKAP2L, ZNF32, TMEM42, TRIM62, TBC1D30, LLPH, CRTC1, PABPC1, PCF11, CNN3, NRM, PEDS1-UBE2V1, FN3K, TSR3, ZKSCAN8, ABCG2, CCDC78,
METTL5, SPPL2B, EXOC7, ATG16L2, JKAMP, UBL3, CRTC2, ORC6, SNAI2, ATP5F1D, S100A4, RAB15, PRDX5, GABARAP, KIF2A, HSPA6, CBX5, ELP5, USP27X, NALCN, STEAP1B, H2BC5, ARHGAP30, NTHL1, ABHD10,
PAQR6, PKD2, RAB9B, ARGLU1, LAMP1, ATRNL1, RNF11, TOP1MT, ATP11A, NPDC1, STRIP2, ZNF772, THEM4, ZNF786, BRINP2, RINT1, BANF1, RNF181, LTV1, TIMM10, DECR2, HAGHL, MICU3, ABL2, GAMT,
NDUFA11, PLPPR2, PGAP3, MYOM1, CDKL3, EIF6, ESPN, ZNFX1, RRBP1, KIAA1614, SYNRG, PCK2, WHAMM, SF3A2, CSF3, LCK, ARL6IP6, SNIP1, GGCX, SDC1, GASK1B, TNFRSF8, TLR5, PCBP4, AMMECR1,
TTC21B, RHOB, CD2BP2, HLTF, ZFTRAF1, KAT2B, MAEA, CDCA5, SSBP4, TIGAR, TCHP, SHKBP1, ANKRD13B, RILPL2, HHIP, HEY1, ENDOG, AVPI1, HINT3, OSGIN1, CCNF, REX1BD, TAX1BP3, FAM216A, FBXW5,
KHK, EPC2, SAA2, PPP2R5B, PANK2, TRIP13, YAP1, SUSD4, ZNF649, NPM1, VSTM2L, SNN, HERPUD2, RPRD1B, BRCA1, ZNF385A, DOT1L, HMGN4, ZBTB18, TLK1, PIGH, NRXN3, SLC39A13, WFDC3, ITGA5,
WDR62, SPINK2, CLIC6, GADD45G, CNDP2, KDM8, CIAO2B, MATK, CACNA1A, NCF4, PPARGC1A, RPL32, TARBP2, ANXA8L1, CDC42EP4, STARD8, TRIM3, ZNF8, TRIP12, SLC25A25, ZFAND3, PIGV, PRKCSH, ACTB, DVL2
